Organism: Homo sapiens
Source: Alliance of Genome Resources disease annotations
Evidence codes: IAGP association of genotype and phenotype

Associated genes (1):
- CYP11B1 (cytochrome P450 family 11 subfamily B member 1): implicated, IAGP

Disease: glucocorticoid-remediable aldosteronism
A primary hyperaldosteronism characterized by variably expressed and severe hypertension, hyperaldosteronism and abnormal adrenal steroid production which improve with exogenous glucocorticoid administration that has material basis in a chimeric gene formed of the CYP11B2 and CYP11B1 genes on chromosome 8q24.3.
Identifier: DOID:14080
Synonyms: ACTH-dependent hyperaldosteronism syndrome; aldosteronism sensitive to dexamethasone; familial hyperaldosteronism type I; FH I; glucocorticoid-suppressible hyperaldosteronism; GRA
Parent terms: is a primary hyperaldosteronism
